Organism: Drosophila melanogaster
Source: Alliance of Genome Resources disease annotations
Evidence codes: IEA electronic annotation

Associated genes (2):
- Hsp67Bc (Heat shock gene 67Bc): implicated, CEA (P{UASp-Hsp67Bc.R126N.Venus}unspecified) PMID:30032358
- l(2)efl (lethal (2) essential for life): implicated via orthology, IEA based on HSPB8 (Hsa)

Disease: Charcot-Marie-Tooth disease axonal type 2L
A Charcot-Marie-Tooth disease type 2 that has material basis in mutation in the HSPB8 gene.
Identifier: DOID:0110174
Synonyms: autosomal dominant Charcot-Marie-Tooth disease type 2L; axonal Charcot-Marie-Tooth disease, autosomal dominant, type 2L; axonal Charcot-Marie-Tooth neuropathy, type 2L; Charcot-Marie-Tooth disease, type 2L; CMT2L
Parent terms: is a Charcot-Marie-Tooth disease type 2; is a autosomal dominant disease
